Transcription factor: ZEB2 (zinc finger E-box binding homeobox 2)
Species: Homo sapiens
Database: ChEA3 tissue library, fibroblast
Content: genes co-expressed with the factor in samples of this tissue

Co-expressed genes (300):
CTC-360J11.7, TTC7B, ASAP1, REXO1L1P, OR4G4P, STARD9, RP11-430H12.2, OR4G2P, TPT1P10, NDUFAB1P1, AC069213.4, EYS, TIAL1, NFKBIZ, GNG5P3, ACSM4, ATP10B, OR7E31P, HLA-DQA1, RNF112, IYD, PGM5P2, ANKRD36BP2, PAPLN, REL,
RP11-153M7.3, AC104389.32, MYO9A, FAM13A, SZT2, ZNF471, C4BPB, CFAP69, ZC3H11D, FSIP2, TRAF3IP2, TIGD1, AL023806.1, TRIM38, HLA-V, UGT2A1, PEAK1, B4GALNT2, RP11-536C10.3, RP11-90O23.1, KYNU, GADL1, UNC80, RUNX3, TCF4,
RAB30, AHDC1, TRIM73, CFLAR, PCDHA4, TMEM182, SFT2D2, PAK3, TRPM4, ODF2L, CHST5, MBD5, ADAMTSL3, RPGRIP1, PTGIR, PARP15, ERCC4, KANK1, WNT3, DCUN1D3, RP11-308D16.2, KLF9, TCAF2, CCDC125, TTLL5,
ZNF527, ZNF100, OTUD7B, AC073055.2, RBMS1, GPR85, TMEM212, ATP9B, AC008072.1, MTUS2, PLXDC1, CACNG2, SLC27A1, FAM110B, RP11-307A17.2, KIAA1210, RP11-43P5.1, DENND4A, HOOK3, TSC22D2, ARID1B, HDAC9, MYLK3, KLF2P4, PAX5,
RP11-9J18.1, ADGRF1, COL28A1, PRLHR, USP49, FGF8, HERC2P9, GPR157, RNASEH2B, TNFRSF13C, HTN1, STARD8, ANKS1B, TCEANC2, SCART1, XKR9, KIAA0408, FAM228B, ZNF70, PARP14, MYOG, CD47, FER, KCNB1, TRIM41,
SUSD6, RP11-473P24.2, FRK, ADAMTS4, RP11-113I24.1, SYT14, KLRD1, C4orf36, EDEM3, RICTOR, ZNF652, SRCIN1, SOCS2, TNFRSF9, CYP3A5, GPHRB, ZNF506, PGBD4, RP11-632K20.7, HERC2P5, CCDC122, AC144530.1, HERC2P8, NEUROD1, CFAP107,
ZNF26, INSYN2A, NHLRC2, RPS6KA5, SULT1B1, RP1-76C18.1, USP17L7, RDH16, DYRK3, THRB, FAM241A, SNX29, AMT, DPY19L2P2, RUNX1, CLIP1, RASAL2, RP11-93O17.2, MON1B, SLFN12L, WDPCP, MARVELD2, CCR4, PDGFA, PCDH9,
CNR2, AC009299.4, BBS5, FTO, KDM3A, MYORG, FOSL2, SPATA31D5P, CT476828.20, FGF18, AP000769.1, IKZF3, CCDC144A, LRRC37A, KIAA1328, CLCN3, FOSB, LANCL3, MS4A4E, SPRTN, FMR1, CYSLTR1, RAD54L2, NBPF10, C2orf81,
CCDC180, DNM1P51, WTIP, FAXDC2, ZNF268, ABCC9, ENOSF1, BCDIN3D, GNRHR2, ZNF333, CPM, ATRX, ADH6, INTU, RP11-397P13.6, EPPIN, PDZK1P1, ENTPD1, SOCS3, NWD2, MED13L, GRIN2B, SPATA6L, AKR1B15, RBMXL3,
PNRC1, ROCK1P1, TRIM72, NEDD4, C2, LPO, C15orf40, ELAVL3, ATP7A, KLHL33, GYG2P1, SRGAP1, ACOT11, ZNF621, CA5A, PPM1N, RP11-10O17.1, MIA2, CTSLP2, DISP2, ZNF670-ZNF695, CHD2, IFI44L, RREB1, ASB3,
CDC27P1, MAML2, AC004813.1, APOL6, ZFP36, TBC1D8B, TPH2, TRPS1, PUM2, ZDHHC15, FARP1, CT476828.21, CT476828.5, BLOC1S6, AKAP13, MORC4, CTD-2369P2.10, C16orf54, NOPCHAP1, KCNJ1, CFAP54, MYOM3, ASPA, GPATCH2, GLIPR1L2,
EFR3B, NPFFR1, EBF1, AC073333.1, LST1, ZBED6, SPTLC3, FADS3, SENP2, RP5-994D16.11, POU2AF1, TVP23CP2, ANGPT2, HAPSTR1, FLRT1, MAB21L3, DSEL, GK5, SOD2, TRIM22, KCNMB1, ARHGAP15, CLMN, CNKSR3, ERVW-1
